GO term: regulation of miRNA processing
Species: Rattus norvegicus
Database: Gene Ontology annotations
Description: Any process that modulates the frequency, rate or extent of microRNA processing.
Identifier: GO:1903798
Synonyms: regulation of gene silencing by miRNA, production of miRNAs; regulation of microRNA-mediated gene silencing, production of microRNAs
Parent terms: is a regulation of regulatory ncRNA processing
Regulates: regulates miRNA processing
Child terms with annotated genes: negative regulation of miRNA processing (11); positive regulation of miRNA processing (5); regulation of pre-miRNA processing (5); regulation of primary miRNA processing (6)
Aspect: biological process
Evidence codes: IEA electronic annotation; ISO sequence orthology

Genes annotated directly (1):
- Tarbp2 (Tarbp2 subunit of RISC loading complex): acts upstream of or within, ISO | involved in, IEA

Further genes annotated to more specific terms (16):
- Zmpste24 (zinc metallopeptidase STE24)
- Dgcr8 (DGCR8 microprocessor complex subunit)
- Zc3h10 (zinc finger CCCH type containing 10)
- Bmp4 (bone morphogenetic protein 4)
- Mir361 (microRNA 361)
- Hnf1a (HNF1 homeobox A)
- Mecp2 (methyl CpG binding protein 2)
- Tp53 (tumor protein p53)
- Stat3 (signal transducer and activator of transcription 3)
- Lin28b (lin-28 RNA binding posttranscriptional regulator B)
- Bcdin3d (BCDIN3 domain containing RNA methyltransferase)
- Lin28a (lin-28 RNA binding posttranscriptional regulator A)
- Trub1 (TruB pseudouridine synthase family member 1)
- Ripk1 (receptor interacting serine/threonine kinase 1)
- Tgfb1 (transforming growth factor, beta 1)
- Il6 (interleukin 6)
